Organism: Homo sapiens
Source: Gene Ontology annotations
Aspect: biological process
Evidence codes: IBA biological aspect of ancestor; IDA direct assay

Genes annotated directly (7):
- STX17 (syntaxin 17): involved in, IDA PMID:25686604
- ATP2A2 (ATPase sarcoplasmic/endoplasmic reticulum Ca2+ transporting 2): involved in, IDA PMID:28890335
- ATG14 (autophagy related 14): involved in, IDA PMID:25686604; IBA
- VAMP8 (vesicle associated membrane protein 8): involved in, IDA PMID:25686604
- SNAP29 (synaptosome associated protein 29): involved in, IDA PMID:25686604
- VMP1 (vacuole membrane protein 1): involved in, IDA PMID:28890335
- CALM1 (calmodulin 1): involved in, IDA PMID:28890335

GO term: autophagosome membrane docking
The initial attachment of an autophagosome membrane to a target membrane, mediated by proteins protruding from the membrane of the vesicle and the target membrane. Docking requires only that the two membranes come close enough for these proteins to interact and adhere.
Identifier: GO:0016240
Synonyms: autophagic vacuole docking
Parent terms: is a organelle localization by membrane tethering; part of autophagosome maturation
